microRNA set: LIMCH1
Species: Homo sapiens
Database: miEAA, miRTarBase mature

microRNAs (29):
- hsa-miR-1236-3p
- hsa-miR-124-3p
- hsa-miR-137-3p
- hsa-miR-192-5p
- hsa-miR-21-5p
- hsa-miR-30a-5p
- hsa-miR-30e-5p
- hsa-miR-3140-3p
- hsa-miR-3148
- hsa-miR-3164
- hsa-miR-3617-5p
- hsa-miR-4261
- hsa-miR-4462
- hsa-miR-452-3p
- hsa-miR-6079
- hsa-miR-617
- hsa-miR-641
- hsa-miR-6505-3p
- hsa-miR-6515-3p
- hsa-miR-676-5p
- hsa-miR-6817-3p
- hsa-miR-6820-3p
- hsa-miR-6873-3p
- hsa-miR-7110-3p
- hsa-miR-877-3p
- hsa-miR-888-5p
- hsa-miR-890
- hsa-miR-944
- hsa-miR-95-5p
